microRNA set: TFIP11
Species: Homo sapiens
Database: miEAA, miRTarBase mature

microRNAs (27):
hsa-miR-1238-3p, hsa-miR-1273h-5p, hsa-miR-183-3p, hsa-miR-218-5p, hsa-miR-30b-3p, hsa-miR-30c-1-3p, hsa-miR-30c-2-3p, hsa-miR-3200-5p, hsa-miR-361-5p, hsa-miR-3689a-3p, hsa-miR-3689b-3p, hsa-miR-3689c, hsa-miR-374a-3p, hsa-miR-425-3p, hsa-miR-4452, hsa-miR-4494, hsa-miR-4670-3p, hsa-miR-499b-5p, hsa-miR-513b-5p, hsa-miR-548b-3p, hsa-miR-5705, hsa-miR-670-3p, hsa-miR-6771-5p, hsa-miR-6779-5p, hsa-miR-6780a-5p,
hsa-miR-6788-5p, hsa-miR-887-5p
